Compound: meclizine
Species: Homo sapiens
Database: DSigDB
Evidence: approved drug, PubChem bioassay activity

Targets (3):
- CYP1A2 (cytochrome P450 family 1 subfamily A member 2)
- CYP2C9 (cytochrome P450 family 2 subfamily C member 9)
- CYP2D6 (cytochrome P450 family 2 subfamily D member 6 (gene/pseudogene))
